# GO0090399 replicative senescence

Organism: Homo sapiens
Source: miEAA, miRWalk GO mature

microRNAs (96):
hsa-miR-150-5p hsa-miR-10b-5p hsa-miR-101-5p hsa-miR-98-5p hsa-miR-138-5p hsa-miR-1-3p hsa-miR-208a-3p hsa-miR-19b-3p hsa-miR-335-5p hsa-miR-214-3p hsa-miR-27a-3p hsa-miR-345-5p hsa-miR-221-3p hsa-miR-96-5p hsa-miR-25-3p hsa-miR-515-3p hsa-miR-21-5p hsa-miR-520h hsa-miR-298 hsa-miR-423-5p hsa-miR-519c-3p hsa-miR-106b-5p hsa-miR-639 hsa-miR-654-3p hsa-miR-519e-3p
hsa-miR-17-5p hsa-miR-125b-5p hsa-let-7f-5p hsa-miR-181a-5p hsa-miR-520a-3p hsa-miR-519a-3p hsa-miR-519b-3p hsa-miR-26b-5p hsa-miR-20a-5p hsa-miR-34a-5p hsa-miR-299-5p hsa-miR-146b-5p hsa-miR-608 hsa-miR-192-5p hsa-miR-208b-3p hsa-miR-423-3p hsa-miR-1260b hsa-miR-15b-5p hsa-miR-132-3p hsa-miR-504-5p hsa-miR-1285-3p hsa-miR-374a-5p hsa-miR-421 hsa-miR-18a-5p hsa-miR-20b-5p
hsa-miR-124-3p hsa-miR-222-3p hsa-miR-106a-5p hsa-miR-3144-3p hsa-miR-24-3p hsa-miR-16-5p hsa-miR-182-5p hsa-miR-92a-3p hsa-let-7a-5p hsa-miR-572 hsa-miR-605-5p hsa-miR-498-5p hsa-miR-1229-3p hsa-miR-296-3p hsa-miR-503-5p hsa-miR-380-5p hsa-miR-101-3p hsa-miR-125a-5p hsa-miR-320a-3p hsa-miR-615-3p hsa-miR-942-5p hsa-miR-657 hsa-miR-363-3p hsa-miR-99b-5p hsa-miR-324-5p
hsa-miR-302a-3p hsa-miR-454-3p hsa-miR-485-5p hsa-miR-424-5p hsa-miR-145-5p hsa-miR-93-5p hsa-miR-372-3p hsa-miR-155-5p hsa-miR-193b-3p hsa-miR-519d-3p hsa-miR-15a-5p hsa-miR-28-5p hsa-miR-215-5p hsa-miR-455-3p hsa-miR-520b-3p hsa-let-7g-5p hsa-miR-505-5p hsa-miR-30d-5p hsa-miR-612 hsa-miR-146a-5p hsa-miR-100-5p
